Gene set: juxtaparanode region of axon
Species: Homo sapiens
Database: Harmonizome dataset GO Cellular Component Annotations
Description: A region of an axon near a node of Ranvier that is between the paranode and internode regions. (Gene Ontology, GO_0044224)
Link: http://amigo.geneontology.org/amigo/term/GO:0044224
Set type: cellular component
Association: gene-cellular component associations from curated gene annotations
Measurement: association by literature curation

Genes (9):
- CNTN2 (contactin 2)
- CNTNAP2 (contactin associated protein 2)
- DLG2 (discs large MAGUK scaffold protein 2)
- DLG4 (discs large MAGUK scaffold protein 4)
- EPB41L3 (erythrocyte membrane protein band 4.1 like 3)
- KCNA1 (potassium voltage-gated channel subfamily A member 1)
- KCNA2 (potassium voltage-gated channel subfamily A member 2)
- KCNAB2 (potassium voltage-gated channel subfamily A regulatory beta subunit 2)
- SIRT2 (sirtuin 2)
